Organism: Mus musculus
Source: miEAA, GO Annotations indirect mature

microRNAs (58):
mmu-miR-466i-3p, mmu-miR-466n-3p, mmu-miR-467g, mmu-miR-10a-5p, mmu-miR-362-3p, mmu-miR-292a-5p, mmu-miR-297b-3p, mmu-miR-339-5p, mmu-miR-15a-5p, mmu-miR-669m-3p, mmu-miR-1a-3p, mmu-miR-10b-5p, mmu-miR-466n-5p, mmu-miR-669m-5p, mmu-miR-3089-5p, mmu-miR-466e-3p, mmu-miR-301b-3p, mmu-miR-466k, mmu-miR-24-3p, mmu-miR-467f, mmu-miR-466j, mmu-miR-706, mmu-miR-466d-5p, mmu-miR-21a-5p, mmu-miR-124-3p,
mmu-miR-546, mmu-miR-466l-3p, mmu-miR-466h-5p, mmu-miR-466a-3p, mmu-miR-29a-3p, mmu-miR-669f-3p, mmu-miR-301a-3p, mmu-miR-29c-3p, mmu-miR-466f-3p, mmu-miR-1946a, mmu-miR-615-5p, mmu-miR-340-5p, mmu-miR-466m-5p, mmu-miR-30a-5p, mmu-miR-804, mmu-miR-466l-5p, mmu-miR-466i-5p, mmu-miR-29b-3p, mmu-miR-1195, mmu-miR-17-5p, mmu-miR-30c-5p, mmu-miR-3074-1-3p, mmu-miR-665-3p, mmu-miR-149-5p, mmu-miR-690,
mmu-miR-133a-3p, mmu-miR-155-5p, mmu-miR-290a-5p, mmu-miR-140-5p, mmu-miR-466d-3p, mmu-miR-329-3p, mmu-miR-206-3p, mmu-miR-22-3p

microRNA set: SUMO transferase activity (GO:0019789)
